Organism: Homo sapiens
Source: Enrichr library lncHUB lncRNA Co-Expression
Set type: genes whose expression correlates most with the named gene across public RNA-seq samples
Resource: https://amp.pharm.mssm.edu/lnchub/

Genes (100):
XKR3, PDE1B, HMCN2, SLC9C2, TRPC4, JPH2, ACTA2, PPP1R12A, PDE4D, KLHL20, FLNA, SPEG, SERTM2, ADGRE5, RAB23, MAMDC2, CASQ2, NDE1, FPGT-TNNI3K, RNF115, RBM24, ADAMTS10, POPDC2, LONRF1, RASL12,
LRRC7, TSHB, ADAM33, MICAL1, CFL2, DCST2, PPDPFL, KANK2, NLRC5, ANKRD45, ITGA7, SETMAR, GADD45A, SUSD5, EFCAB7, OR52I2, LMOD1, LMX1A, COL4A6, PDLIM7, PAX6, HOXC13, FBXO32, HTR1B, ANGPTL1,
C1QTNF7, CSRP2, GPR21, NEURL1B, IL17B, TGFB1I1, MYL9, NCAPH2, KCNMB1, TCF23, SMTN, NEXN, SH3BGR, FBXL13, ALDH1B1, GIPC3, MUSTN1, STIMATE-MUSTN1, MYLK, FHL5, SGIP1, MYH11, NTF3, SLMAP, OR52K1,
NT5DC3, SEL1L2, HOXC12, LYZL4, ILK, ASB2, KLHL38, TNNI3K, CNN1, WDR1, SGCA, RGS2, ADRA1B, SLC38A11, OR5K1, RAB9B, FAM180A, FBXL22, SBSPON, CSRP1, C1QTNF2, PLN, PPP1R12B, ITGA8, HS3ST2

Gene list: LINC02496
